Organism: Xenopus laevis
Source: Gene Ontology annotations
Aspect: molecular function
Evidence codes: IEA electronic annotation

Genes annotated directly (3):
- rbx1.L: enables, IEA
- rbx1.S: enables, IEA
- rnf7.L (ring finger protein 7 L homeolog): enables, IEA

GO term: NEDD8 ligase activity
Catalysis of the transfer of NEDD8 to a substrate protein via the reaction X-NEDD8 + S = X + S-NEDD8, where X is either an E2 or E3 enzyme, the X-NEDD8 linkage is a thioester bond, and the S-NEDD8 linkage is an isopeptide bond between the C-terminal amino acid of NEDD8 and the epsilon-amino group of lysine residues in the substrate.
Identifier: GO:0061663
Parent terms: is a NEDD8 transferase activity; is a ubiquitin-like protein ligase activity
